Organism: Homo sapiens
Source: miEAA, miRTarBase mature

microRNAs (2):
hsa-miR-218-5p hsa-miR-34a-5p

microRNA set: SIRT6
